# VE-821

Organism: Homo sapiens
Source: Probes & Drugs

Targets (6):
- PI4KB (phosphatidylinositol 4-kinase beta): inhibitor; biochemical pActivity 6.09
- COQ8A (coenzyme Q8A): inhibitor; biochemical pActivity 5.86
- PRKDC (protein kinase, DNA-activated, catalytic subunit): biochemical pActivity 6.47
- ACVR1 (activin A receptor type 1): inhibitor; biochemical pActivity 6.32
- ACAD11 (acyl-CoA dehydrogenase family member 11): inhibitor; biochemical pActivity 6.48
- ATR (ATR checkpoint kinase): inhibitor; biochemical pActivity 7.89; cellular pActivity 6.0
